Cell type: Plasma cell, Undefined, Basal cell carcinoma
Species: Homo sapiens
Database: CellMarker 2.0
Cell Ontology: CL:0000786
Papers: Clonal replacement of tumor-specific T cells following PD-1 blockade. Nature medicine 2019 (PMID 31359002) | Investigating Mechanisms of Response or Resistance to Immune Checkpoint Inhibitors by Analyzing Cell-Cell Communications in Tumors Before and After Programmed Cell Death-1 (PD-1) Targeted Therapy: An Integrative Analysis Using Single-cell RNA and Bulk-RNA Sequencing Data. Oncoimmunology 2021 (PMID 33868792)
Tissue: Undefined
Condition: Basal cell carcinoma

Marker genes (2):
- IGKC (immunoglobulin kappa constant): experiment (PMID 31359002, 33868792)
- SLAMF7 (SLAM family member 7): experiment (PMID 31359002, 33868792)
